Transcription factor: OTX2 (orthodenticle homeobox 2)
Species: Homo sapiens
Database: ChEA3 tissue library, liver
Content: genes co-expressed with the factor in samples of this tissue

Co-expressed genes (300):
PGF, LAMA1, RFX6, IHH, COL4A6, HSP90B1, PLEKHH1, GJA1, HSPA5, ZNF826P, S100A13, HNRNPA1P27, SLC25A36, SLC1A3, SYTL5, NR6A1, PDIA4, FLRT3, PDIA6, AK4, COL4A5, RPRM, PDIA3, ZNF761, CRELD1,
MAGED4B, RCBTB1, RP11-420K14.1, CXCL17, MANF, H2AP, MOSPD1, OFD1, AC226119.4, AFP, PRSS46P, NRDC, TCP11X2, HYOU1, DNAJB11, TSPYL2, ZNF558, MS4A18, HOOK3, AC078899.3, SMARCA1, MYO3A, ZNF614, TMEM50B, MAGED1,
LGI4, TBC1D3K, VN1R51P, GPC3, CAPRIN2, OOSP2, SPINK1, CASK, CTD-2503O16.1, BCORL1, HNRNPA1P64, SPINT1, GGTLC5P, DRAXINP1, IGSF11, ATP2A2, ANAPC4, ZDHHC9, GGT3P, RAB15, FLRT2, MIA-RAB4B, ZNF223, PKDCC, ZNF160,
CH17-248H7.2, SIPA1L1, HS6ST2, CLDN18, BIN1, ZNF204P, PTPRM, DUSP13B, ZMYM3, OCLN, OR8Q1P, LCN9, GAS2L1P2, CRELD2, ZBTB40, STX3, MARCKS, ALOX15B, HERPUD1, PWWP3B, NAP1L4P1, PGM3, FYRD1, TMED9, EBF4,
TCEAL9, SEC31A, ESRP1, UBE2Q2, PRDX4, SALL4, STK39, EDA2R, FAM9A, TOP3B, GOLM1, JADE3, HEPH, CTD-2331H12.5, ZNF432, KCND1, ZNF211, ZNF165, SYT6, MIER3, CACHD1, IGSF3, OVOL2, DOCK3, AC013268.3,
RAB17, ZG16, SLC9A7, ASXL1, TRNP1, LHFPL2, CALR, TUT4, CTSV, ZSCAN12P1, MIS12, RGPD6, CDH2, CEACAM19, F11R, TNFRSF10B, KPNA3, VCAN, FAM219B, IL36G, SKP2, CBX3P6, YTHDC1, PRKCSH, DNAJC3,
PRPF39, BATF3, RP11-417L14.1, BRSK1, SLC7A6, CAPN12, CRIPTOP7, SURF4, CYMP, CAMK2D, MERTK, SLC9A6, OCRL, BRICD5, STT3A, RCC2P6, ALPK3, ERP44, SSXP10, PARM1, HMGB3P31, AFDN, VEGFA, ZSCAN4, TYRO3,
HAPLN3, DDOST, SOS1, WSB1, TMEM164, IGF2BP2, P2RY6, CNOT11, EPCAM, PDCL3P4, NEDD4L, EDA, CTPS2, MSTO2P, RPS6KA3, FNBP4, ZNF177, KDM5C, GANAB, CDX2, IL37, NT5C2, ENTREP2, DDIT3, RP11-560L11.1,
SEL1L, APBB1, NEU1, MFGE8, GBF1, NFRKB, ISX, KLB, REEP1, POLI, PLXNA3, PHF8, NR0B1, MSTO1, SEMA6A, CYP4F25P, POFUT2, BNIP3P15, VANGL2, RFPL3, CLSTN3, XXBAC-BPG111L9.8, PPEF1, GRIP1, PAPSS1,
NCAPD2P1, STT3B, CANX, PPP4R3A, SPART, FGB, C1QL2, GFPT1, APLP2, TBL1X, MORF4L2, FAM174B, PDIA5, TMEM41B, ASRGL1, GNB3, MEP1A, FAM220CP, SCMH1, SACK1F, CAPN14, PI4KAP2, SLC35A2, UNC93A, AKAP17A,
MAP3K15, LL0XNC01-131B10.2, TRPV6, SOAT2, ENTPD4, TOP6BL, DPY19L3, NUCB1, PRKCE, AC012501.3, B4GALT6, ZRANB3, GGA3, ERMP1, PITX2, TFCP2L1, ZNF189, GGTLC3, RP3-407E4.2, BNIP3P18, FAF2, UGT3A2, ATP9A, EFNB2, MANBA,
NHS, RPN2, CCDC93, ADD3, PVR, KLHL13, CDKL5, GVINP2, LAMB1, UBQLN4, ARID3B, CNKSR1, CPT1B, AC087762.1, TRIM71, ABCA7, RFPL3S, C5, RP11-366M4.14, BNIP3P17, MOGS, CLEC18C, ZIC3, DCAF5, SLC39A7
